GO term: chromosome segregation
Species: Sus scrofa
Database: Gene Ontology annotations
Description: The process in which genetic material, in the form of chromosomes, is organized into specific structures and then physically separated and apportioned to two or more sets. In eukaryotes, chromosome segregation begins with the condensation of chromosomes, includes chromosome separation, and ends when chromosomes have completed movement to the spindle poles.
Identifier: GO:0007059
Synonyms: chromosome division
Parent terms: is a cell cycle process
Child terms with annotated genes: spindle assembly (71); chromosome separation (8); nuclear chromosome segregation (164)
Aspect: biological process
Evidence codes: IBA biological aspect of ancestor; IEA electronic annotation; ISS sequence or structural similarity

Genes annotated directly (1):
- PPP2R1A (protein phosphatase 2 scaffold subunit Aalpha): involved in, IEA; ISS

Genes annotated directly: involved in, IEA (33):
PHF13, INCENP, NDC80, NTMT1, CENPC, CENPN, SETDB2, CFAP100, CIAO2B, USP44, BRCA1, SPAG5, CENPE, SGO1, RCC1, HJURP, TOP2A, A0A8W4FGX9, NEK2, DSN1, MTCL2, BEX4, KNSTRN, CDK5RAP2, RGS14,
SRPK1, FIRRM, DDX3X, ABRAXAS2, UVRAG, MIS12, CENPF, CCDC86

Genes annotated directly: involved in, IBA; IEA (4):
CENPT, CENPW, TLK2, NEK6

Genes annotated directly: involved in, IBA (11):
- CDCA2 (cell division cycle associated 2)
- SPC24 (SPC24 component of NDC80 kinetochore complex)
- DLGAP5 (DLG associated protein 5)
- NAA60 (N-alpha-acetyltransferase 60, NatF catalytic subunit)
- MKI67 (marker of proliferation Ki-67)
- BIRC5 (baculoviral IAP repeat containing 5)
- PMF1 (polyamine modulated factor 1)
- TLK1 (tousled like kinase 1)
- CENPH (centromere protein H)
- TOP1 (DNA topoisomerase I)
- A0A8W4F7R9

Genes annotated directly: involved in, IEA; IBA (4):
SKA3, SKA1, SPC25, SKA2

Further genes annotated to more specific terms (176):
A0A287B5T7, A0A287BKF7, A0A4X1U928, A0A5G2R093, A0A8W4FKF4, A0A8W4FM65, ABRAXAS1, AKAP8, AKAP8L, ANKRD53, ARHGEF10, AURKB, AURKC, BAG6, BCCIP, BECN1, BUB3, C1H14orf39, C1orf146, CCDC61, CCDC66, CCDC69, CDC23, CDCA8, CDT1,
CENATAC, CENPA, CENPI, CENPQ, CEP192, CEP57, CEP57L1, CEP63, CHEK2, CHMP1A, CHMP2A, CHMP2B, CHMP4A, CHMP5, CHMP6, CLASP1, CSNK1D, CUL3, DCAF13, DMC1, EML4, ESPL1, F1RX69, F1SMH1, F2Z5K9,
FANCD2, FBXO47, GEM, GOLGA2, GTF2B, H3-3A, HAUS1, HAUS2, HAUS4, HAUS5, HAUS6, HAUS7, HAUS8, HDAC3, HORMAD1, HORMAD2, IHO1, INO80, KASH5, KATNB1, KIF11, KIF14, KIF18A, KIF18B, KIF21B,
KIF22, KIF23, KIF2B, KIF2C, KIF3B, KIF4A, KIFC1, KLHDC8B, KLHL22, KNL1, KPNB1, LATS1, LZTS2, MAD1L1, MAJIN, MAP10, MAP1S, MAP9, MAPRE1, MAPRE2, MAPRE3, MASTL, MEI4, MEIKIN, MEIOB,
MEIOC, MISP, MND1, MZT1, NCAPD2, NCAPD3, NCAPG, NCAPG2, NCAPH, NCAPH2, NCOR1, NIPBL, NSL1, NUDC, NUF2, NUMA1, NUP62, NUSAP1, PLK1, PPP2R1B, PRC1, PRICKLE1, PRODH2, PSMC3IP, PSRC1,
PTTG1, RAB11A, RACGAP1, RAN, RANGRF, RB1, RECQL5, RHOA, RRS1, SAC3D1, SACK1D, SGO2, SHOC1, SMARCAD1, SMC1A, SMC2, SMC3, SMC4, SPATA22, SPDL1, SPICE1, STAG1, SUN1, SYCE1, SYCE1L,
SYCE2, SYCE3, SYCP1, TERB1, TERB2, TEX11, TEX12, TEX14, TOP2B, TOP3A, TPX2, TRAPPC12, TRIP13, TTK, TUBG2, TUBGCP3, TUBGCP5, TUBGCP6, UHRF1, VPS4A, VPS4B, WAPL, WRAP73, ZNF207, ZW10,
ZWINT
